# Germinal center B cell, Lymph node, Hodgkin Lymphoma

Organism: Homo sapiens
Source: CellMarker 2.0
Tissue: Lymph node
Condition: Hodgkin Lymphoma

Marker genes (2):
- AICDA (activation induced cytidine deaminase): reported as AID; review (PMID 32703953)
- BCL-6: review (PMID 32703953)

Cell Ontology: CL:0000844
Papers: Hodgkin lymphoma. Nature reviews. Disease primers 2020 (PMID 32703953)
